Still's disease adult onset
Homo sapiens, Enrichr library Rare Diseases AutoRIF Gene Lists

Set type: genes associated with a disease
Resource: https://amp.pharm.mssm.edu/geneshot/

Genes (260):
AAAS, ABCC11, ABO, ACE, ACR, ACVRL1, ADA, ADAM17, ADAMTS13, ADM, AGA, AGER, AHR, AHSG, ALK, AMH, ANG, AP3B1, APOE, APP, AQP4, ASAH1, ATG5, AVIL, AXL,
BAD, BCL2, BCR, BIRC5, BLNK, C2, C3, C5, C6, CA2, CAD, CALCA, CAPS, CAPS2, CARD14, CASP1, CASP3, CAST, CCL17, CCL19, CCL2, CCL21, CCL3, CCL5, CCR4,
CCR5, CCR6, CCR7, CD14, CD163, CD19, CD2, CD209, CD28, CD34, CD36, CD4, CD68, CD80, CDKN1A, CFP, CGA, CHIA, CIC, CLIC2, COL2A1, CR2, CRH, CRP, CTLA4,
CX3CL1, CXCL10, CXCL11, CXCL13, CXCL8, CXCL9, CXCR3, DBP, DEK, DR1, EMB, EMD, ENO1, ERAP1, FADD, FAS, FASLG, FAU, FCRL3, FER, FES, FOXP3, FSTL1, G6PD, GAA,
GAL, GAN, GCK, GHSR, GK, GPI, GPT, GZMB, HAL, HAMP, HGF, HLA-A, HLA-B, HLA-DPB1, HLA-DQA1, HLA-DQB1, HLA-DRA, HLA-DRB1, HMGB1, HMGB2, HMGN2, HMOX1, HP, HPRT1, ICAM1,
IFNG, IK, IL10, IL13, IL17A, IL17C, IL18, IL1B, IL1RN, IL2, IL23A, IL2RA, IL33, IL33R, IL36RN, IL37, IL4, IL6, INA, INHA, IRAK1, IRAK2, IRAK4, IRF5, ITCH,
KIN, KL, KLRB1, KY, LBP, LRG1, LTB, MAG, MAL, MAP4K1, MAP4K2, MAP4K3, MAP4K4, MAP4K5, MARCO, MARS1, MECP2, MEFV, MERTK, MIF, MMP1, MMP14, MMP2, MMP3, MOK,
MORC3, MOS, MPO, MSC, MSN, MTHFR, MVK, MYD88, NAT2, NFKBIL1, NLRC4, NLRP12, NLRP2, NLRP3, NLRP7, NMS, NOD2, NODAL, NUCLEOLIN, PAH, PIGA, PIP, PKD2, PKHD1, PLN,
PML, POMC, PRF1, PRKCD, PRPS1, PTGS2, PTH, PTPN22, PTPRC, PTS, PTX3, PVR, RAN, REN, RIGI, RO60, S100A12, S100A8, S100A9, SCT, SERPINA1, SH2D1A, SNRPF, SNRPN, SOCS1,
SRI, SSB, STAM, STAT1, STAT3, STAT4, STX11, STXBP2, SUMO4, TF, TG, TGFB1, TLE5, TLR3, TLR4, TLR7, TNF, TNFAIP3, TNFRSF10B, TNFRSF11B, TNFRSF1A, TNFRSF6B, TNFSF10, TNFSF11, TOP2A,
TPO, TRAF1, TRAF2, TRAF6, TRIM33, TYRO3, UMOD, UNC13D, VEGFA, XIAP
